PMC5078799-srep35815-s3.xls-Different IPA Pathways-FAK Signaling PTK2
Homo sapiens, Enrichr library Rummagene kinases

Study: PMC5078799
Set type: gene sets mined from supplementary tables of open-access papers
Resource: https://rummagene.com/

Genes (60):
SULF2, CSK, GPM6A, PDGFRA, CRK, BACH1, RAD21, RAB27A, PDK1, SCAMP1, HSPA4, WDR48, CAST, SET, EGF, TPM3, LAMC2, ADRB1, MAPKAPK2, JAM3, FYN, AKT1, ROCK1, NRG1, PTK2,
HMMR, GPC3, TENM4, NCKAP1, DDX17, PTEN, EGFR, OCRL, MMP8, DOCK1, ARHGAP26, CASP3, SYNJ1, XYLT2, HTR2C, SOX17, CSF1, VCL, RUFY3, PRKAR1A, TGIF1, WAS, BTC, PLXNA4, BIRC5,
PEX2, WTAP, ASAP1, GRB2, POLR1B, KEAP1, TRH, PXN, SRC, SETSIP
